Organism: Caenorhabditis elegans
Source: Gene Ontology annotations
Aspect: molecular function
Evidence codes: IBA biological aspect of ancestor; IEA electronic annotation

Genes annotated directly (1):
- rfk-1: enables, IEA; IBA

GO term: riboflavin kinase activity
Catalysis of the reaction: ATP + riboflavin = ADP + FMN + 2 H+.
Identifier: GO:0008531
Parent terms: is a kinase activity; is a phosphotransferase activity, alcohol group as acceptor
